Organism: Candida albicans SC5314
Source: Gene Ontology annotations
Aspect: biological process
Evidence codes: IEA electronic annotation

Genes annotated directly (1):
- STU2: acts upstream of or within, IEA

Further genes annotated to more specific terms (36):
ASE1, ASK1, CAALFM_C107360WA, CAALFM_C111250WA, CAALFM_C303830WA, CAALFM_C504890CA, CAALFM_C602640CA, CAALFM_CR04020CA, CDC48, CDC5, CMD1, DAD1, DAD2, DAD3, DAD4, DAM1, DBF2, DUO1, HSK3, IPL1, KAR3, KIP1, KIP3, MTW1, MZT1,
NUF2, RRD1, SPC19, SPC34, SPC97, SPC98, TPD3, TUB1, TUB4, VIP1, YPT31

GO term: spindle organization
A process that is carried out at the cellular level which results in the assembly, arrangement of constituent parts, or disassembly of the spindle, the array of microtubules and associated molecules that forms between opposite poles of a eukaryotic cell during DNA segregation and serves to move the duplicated chromosomes apart.
Identifier: GO:0007051
Synonyms: spindle organisation
Parent terms: is a microtubule cytoskeleton organization; is a cell cycle process
Child terms with annotated genes: meiotic spindle organization (5); mitotic spindle organization (33); astral microtubule organization (1); microtubule anchoring at spindle pole body (2); spindle assembly (14); spindle disassembly (1); spindle elongation (7)
